Gene set: Human adenovirus 3+7 fiber protein (gene: L5)
Species: Homo sapiens
Database: Enrichr library Virus-Host PPI P-HIPSTer 2020
Set type: human proteins that interact, or are predicted to interact, with a virus or viral protein
Resource: http://phipster.org/

Genes (43):
- ATM (ATM serine/threonine kinase)
- B2M (beta-2-microglobulin)
- CFH (complement factor H)
- YWHAG (tyrosine 3-monooxygenase/tryptophan 5-monooxygenase activation protein gamma)
- GRB2 (growth factor receptor bound protein 2)
- YWHAE (tyrosine 3-monooxygenase/tryptophan 5-monooxygenase activation protein epsilon)
- CD55 (CD55 molecule (Cromer blood group))
- KAZALD1 (Kazal type serine peptidase inhibitor domain 1)
- SELE (selectin E)
- SVEP1 (sushi, von Willebrand factor type A, EGF and pentraxin domain containing 1)
- SFN (stratifin)
- FN1 (fibronectin 1)
- SRC (SRC proto-oncogene, non-receptor tyrosine kinase)
- CSMD3 (CUB and Sushi multiple domains 3)
- APP (amyloid beta precursor protein)
- ILK (integrin linked kinase)
- ARRB2 (arrestin beta 2)
- YWHAZ (tyrosine 3-monooxygenase/tryptophan 5-monooxygenase activation protein zeta)
- CSMD1 (CUB and Sushi multiple domains 1)
- CD8A (CD8 subunit alpha)
- NRG2 (neuregulin 2)
- BRCA1 (BRCA1 DNA repair associated)
- PABPC1 (poly(A) binding protein cytoplasmic 1)
- SMAD3 (SMAD family member 3)
- ARHGEF4 (Rho guanine nucleotide exchange factor 4)
- MASP2 (MBL associated serine protease 2)
- YWHAH (tyrosine 3-monooxygenase/tryptophan 5-monooxygenase activation protein eta)
- SELP (selectin P)
- CXADR (CXADR cell adhesion molecule)
- HLA-DMA (major histocompatibility complex, class II, DM alpha)
- VCAM1 (vascular cell adhesion molecule 1)
- YWHAB (tyrosine 3-monooxygenase/tryptophan 5-monooxygenase activation protein beta)
- EP300 (EP300 lysine acetyltransferase)
- TTN (titin)
- ELAVL1 (ELAV like RNA binding protein 1)
- STAT3 (signal transducer and activator of transcription 3)
- CD46 (CD46 molecule)
- YWHAQ (tyrosine 3-monooxygenase/tryptophan 5-monooxygenase activation protein theta)
- SEZ6L (seizure related 6 homolog like)
- STAT1 (signal transducer and activator of transcription 1)
- C2 (complement C2)
- CSMD2 (CUB and Sushi multiple domains 2)
- BAG3 (BAG cochaperone 3)
